Organism: Homo sapiens
Source: MSigDB 2026.2.Hs, GO cellular component

Members (7):
COL6A6, COL6A1, COL6A3, COL6A2, COL28A1, COL6A5, COL7A1

Gene set: GOCC_VON_WILLERBRAND_FACTOR_A_DOMAIN_RICH_COLLAGEN_TRIMER
von-Willerbrand-factor-A-domain-rich collagen trimer
Exact source: GO:0140158
